# regulation of stress-activated MAPK cascade

Organism: Macaca mulatta
Source: Gene Ontology annotations
Aspect: biological process
Evidence codes: IBA biological aspect of ancestor; IEA electronic annotation

Any process that modulates the frequency, rate or extent of signal transduction mediated by the stress-activated MAPK cascade.

Genes annotated directly (1):
- FAS (Fas cell surface death receptor): involved in, IBA

Genes annotated directly: involved in, IEA (5):
- MAP2K1 (mitogen-activated protein kinase kinase 1)
- MAP2K2 (mitogen-activated protein kinase kinase 2)
- MAPK1 (mitogen-activated protein kinase 1)
- MAPK3 (mitogen-activated protein kinase 3)
- NBR1 (NBR1 autophagy cargo receptor)

Further genes annotated to more specific terms (20):
- TAOK1 (TAO kinase 1)
- PDCD10 (programmed cell death 10)
- SCIMP (SLP adaptor and CSK interacting membrane protein)
- STK25 (serine/threonine kinase 25)
- INAVA (innate immunity activator)
- FOXM1 (forkhead box M1)
- TAOK2 (TAO kinase 2)
- TGFB2 (transforming growth factor beta 2)
- IGFBP6 (insulin like growth factor binding protein 6)
- ARL6IP5 (ADP ribosylation factor like GTPase 6 interacting protein 5)
- SEMA4C (semaphorin 4C)
- FOXO1 (forkhead box O1)
- QARS1 (glutaminyl-tRNA synthetase 1)
- IL26 (interleukin 26)
- PPIA (peptidylprolyl isomerase A)
- IGBP1 (immunoglobulin binding protein 1)
- EIF2AK2 (eukaryotic translation initiation factor 2 alpha kinase 2)
- MYC (MYC proto-oncogene, bHLH transcription factor)
- TAOK3 (TAO kinase 3)
- MID1 (midline 1)

Identifier: GO:0032872
Synonyms: regulation of p38 MAPK signaling; regulation of p38 MAPK signalling; regulation of stress-activated MAPK signaling pathway; regulation of stress-activated MAPK signalling pathway; regulation of stress-activated MAPKKK cascade; regulation of stress-activated MAPKKK signaling pathway
Parent terms: is a regulation of MAPK cascade; is a regulation of stress-activated protein kinase signaling cascade
Regulates: regulates stress-activated MAPK cascade
Child terms with annotated genes: negative regulation of stress-activated MAPK cascade (6); positive regulation of stress-activated MAPK cascade (14)
